Organism: Homo sapiens
Source: Harmonizome dataset GeneRIF Biological Term Annotations
Set type: biological term
Association: gene-biological term associations from literature-supported statements describing functions of genes
Measurement: association by literature curation

Genes (21):
POMC, UGT1A1, BCR, SERPINE1, MAPK1, ABL1, P2RX5, TP53, TNF, COMT, HIF1A, SLC6A4, MAPK3, HLA-DRB1, RELN, CAV1, SRC, PRF1, SNCA, VEGFA, UGT1A6

Set: persisting
